# Eukaryotic Translation Initiation

Organism: Homo sapiens
Source: Harmonizome dataset Reactome Pathways 2024
Set type: pathway
Association: protein-pathway associations from curated pathways
Measurement: association by literature curation

Genes (120):
- EIF1AX (eukaryotic translation initiation factor 1A X-linked)
- EIF2B1 (eukaryotic translation initiation factor 2B subunit alpha)
- EIF2B2 (eukaryotic translation initiation factor 2B subunit beta)
- EIF2B3 (eukaryotic translation initiation factor 2B subunit gamma)
- EIF2B4 (eukaryotic translation initiation factor 2B subunit delta)
- EIF2B5 (eukaryotic translation initiation factor 2B subunit epsilon)
- EIF2S1 (eukaryotic translation initiation factor 2 subunit alpha)
- EIF2S2 (eukaryotic translation initiation factor 2 subunit beta)
- EIF2S3 (eukaryotic translation initiation factor 2 subunit gamma)
- EIF3A (eukaryotic translation initiation factor 3 subunit A)
- EIF3B (eukaryotic translation initiation factor 3 subunit B)
- EIF3C (eukaryotic translation initiation factor 3 subunit C)
- EIF3D (eukaryotic translation initiation factor 3 subunit D)
- EIF3E (eukaryotic translation initiation factor 3 subunit E)
- EIF3F (eukaryotic translation initiation factor 3 subunit F)
- EIF3G (eukaryotic translation initiation factor 3 subunit G)
- EIF3H (eukaryotic translation initiation factor 3 subunit H)
- EIF3I (eukaryotic translation initiation factor 3 subunit I)
- EIF3J (eukaryotic translation initiation factor 3 subunit J)
- EIF3K (eukaryotic translation initiation factor 3 subunit K)
- EIF3L (eukaryotic translation initiation factor 3 subunit L)
- EIF3M (eukaryotic translation initiation factor 3 subunit M)
- EIF4A1 (eukaryotic translation initiation factor 4A1)
- EIF4A2 (eukaryotic translation initiation factor 4A2)
- EIF4B (eukaryotic translation initiation factor 4B)
- EIF4E (eukaryotic translation initiation factor 4E)
- EIF4EBP1 (eukaryotic translation initiation factor 4E binding protein 1)
- EIF4G1 (eukaryotic translation initiation factor 4 gamma 1)
- EIF4H (eukaryotic translation initiation factor 4H)
- EIF5 (eukaryotic translation initiation factor 5)
- EIF5B (eukaryotic translation initiation factor 5B)
- FAU (FAU ubiquitin like and ribosomal protein S30 fusion)
- PABPC1 (poly(A) binding protein cytoplasmic 1)
- RPL10 (ribosomal protein L10)
- RPL10A (ribosomal protein L10a)
- RPL10L (ribosomal protein L10 like)
- RPL11 (ribosomal protein L11)
- RPL12 (ribosomal protein L12)
- RPL13 (ribosomal protein L13)
- RPL13A (ribosomal protein L13a)
- RPL14 (ribosomal protein L14)
- RPL15 (ribosomal protein L15)
- RPL17 (ribosomal protein L17)
- RPL18 (ribosomal protein L18)
- RPL18A (ribosomal protein L18a)
- RPL19 (ribosomal protein L19)
- RPL21 (ribosomal protein L21)
- RPL22 (ribosomal protein L22)
- RPL22L1 (ribosomal protein L22 like 1)
- RPL23 (ribosomal protein L23)
- RPL23A (ribosomal protein L23a)
- RPL24 (ribosomal protein L24)
- RPL26 (ribosomal protein L26)
- RPL26L1 (ribosomal protein L26 like 1)
- RPL27 (ribosomal protein L27)
- RPL27A (ribosomal protein L27a)
- RPL28 (ribosomal protein L28)
- RPL29 (ribosomal protein L29)
- RPL3 (ribosomal protein L3)
- RPL30 (ribosomal protein L30)
- RPL31 (ribosomal protein L31)
- RPL32 (ribosomal protein L32)
- RPL34 (ribosomal protein L34)
- RPL35 (ribosomal protein L35)
- RPL35A (ribosomal protein L35a)
- RPL36 (ribosomal protein L36)
- RPL36A (ribosomal protein L36a)
- RPL36AL (ribosomal protein L36a like)
- RPL37 (ribosomal protein L37)
- RPL37A (ribosomal protein L37a)
- RPL38 (ribosomal protein L38)
- RPL39 (ribosomal protein L39)
- RPL39L (ribosomal protein L39 like)
- RPL3L (ribosomal protein L3 like)
- RPL4 (ribosomal protein L4)
- RPL41 (ribosomal protein L41)
- RPL5 (ribosomal protein L5)
- RPL6 (ribosomal protein L6)
- RPL7 (ribosomal protein L7)
- RPL7A (ribosomal protein L7a)
- RPL8 (ribosomal protein L8)
- RPL9 (ribosomal protein L9)
- RPLP0 (ribosomal protein lateral stalk subunit P0)
- RPLP1 (ribosomal protein lateral stalk subunit P1)
- RPLP2 (ribosomal protein lateral stalk subunit P2)
- RPS10 (ribosomal protein S10)
- RPS11 (ribosomal protein S11)
- RPS12 (ribosomal protein S12)
- RPS13 (ribosomal protein S13)
- RPS14 (ribosomal protein S14)
- RPS15 (ribosomal protein S15)
- RPS15A (ribosomal protein S15a)
- RPS16 (ribosomal protein S16)
- RPS17 (ribosomal protein S17)
- RPS18 (ribosomal protein S18)
- RPS19 (ribosomal protein S19)
- RPS2 (ribosomal protein S2)
- RPS20 (ribosomal protein S20)
- RPS21 (ribosomal protein S21)
- RPS23 (ribosomal protein S23)
- RPS24 (ribosomal protein S24)
- RPS25 (ribosomal protein S25)
- RPS26 (ribosomal protein S26)
- RPS27 (ribosomal protein S27)
- RPS27A (ribosomal protein S27a)
- RPS27L (ribosomal protein S27 like)
- RPS28 (ribosomal protein S28)
- RPS29 (ribosomal protein S29)
- RPS3 (ribosomal protein S3)
- RPS3A (ribosomal protein S3A)
- RPS4X (ribosomal protein S4 X-linked)
- RPS4Y1 (ribosomal protein S4 Y-linked 1)
- RPS4Y2 (ribosomal protein S4 Y-linked 2)
- RPS5 (ribosomal protein S5)
- RPS6 (ribosomal protein S6)
- RPS7 (ribosomal protein S7)
- RPS8 (ribosomal protein S8)
- RPS9 (ribosomal protein S9)
- RPSA (ribosomal protein SA)
- UBA52 (ubiquitin A-52 residue ribosomal protein fusion product 1)

Link: https://reactome.org/PathwayBrowser/#/R-HSA-72613
